# U2-type catalytic step 1 spliceosome

Organism: Saccharomyces cerevisiae S288C
Source: Gene Ontology annotations
Aspect: cellular component
Evidence codes: IBA biological aspect of ancestor; IDA direct assay; IEA electronic annotation

A spliceosomal complex that is formed by the displacement of the U1 and U4 snRNPs from the precatalytic spliceosome; the U2, U5 and U6 snRNPs remain associated with the mRNA. This complex, sometimes called the activated spliceosome, is the catalytically active form of the spliceosome, and includes many proteins in addition to those found in the U2, and U5 and U6 snRNPs.

Genes annotated directly (13):
- CLF1 (Clf1p): part of, IDA PMID:11105756; IDA PMID:11842115
- SYF1 (mRNA splicing protein SYF1): part of, IDA PMID:11105756; IDA PMID:11842115
- PRP45 (mRNA splicing protein PRP45): part of, IDA PMID:12554883
- CWC2 (active spliceosome conformation promoter CWC2): part of, IDA PMID:19435883; IBA
- YJU2 (mRNA splicing protein YJU2): part of, IDA PMID:17515604; IDA PMID:23438600; IBA; IEA
- ISY1 (Isy1p): part of, IDA PMID:10094305; IDA PMID:11018040
- SNT309 (Snt309p): part of, IDA PMID:9528791
- NTC20 (Ntc20p): part of, IDA PMID:11018040
- CEF1 (Cef1p): part of, IDA PMID:10092627
- PRP19 (E3 ubiquitin-protein ligase PRP19): part of, IDA PMID:8248176; IBA
- SYF2 (Syf2p): part of, IDA PMID:11105756; IDA PMID:11842115
- PRP2 (DEAH-box RNA-dependent ATPase PRP2): part of, IDA PMID:2251118; IEA
- ECM2 (Pre-mRNA-splicing factor ECM2): part of, IBA

Identifier: GO:0071006
Synonyms: major catalytic step 1 spliceosome; U2-type activated spliceosome
Parent terms: is a U2-type spliceosomal complex; is a catalytic step 1 spliceosome
